Organism: Homo sapiens
Source: Harmonizome dataset HuGE Navigator Gene-Phenotype Associations
Set type: phenotype
Association: gene-phenotype associations by automated GWAS curation
Measurement: genetic association by text-mining

Genes (15):
IL1A, TNF, TGFB1, MS4A2, IL5, SERPINA1, CD14, IL13, IL4, MMP12, TLR4, ORMDL3, MMP1, IL4R, CCL5

Gene list: Airway Obstruction
